ZNF205 (zinc finger protein 205)
Homo sapiens, ChEA3 tissue library, skin

Content: genes co-expressed with the factor in samples of this tissue

Co-expressed genes (300):
FKBP8, ZNF787, SENP3, STUB1, NELFB, HSF1, NFKBIL1, ZNF653, TRAF7, COPE, CDC34, STK11, MAF1, SGTA, DOHH, STARD3, PPP1R14B, INO80E, RALY, TRABD, STRN4, RNF126, GNB2, HOMER3, APH1A,
RPS6KA4, MAP2K2, TMUB1, ATAD3A, DGKZ, KCTD17, RABL6, DVL1, ZNF777, GTPBP6, GIPC1, PTGES2, CSNK1G2, YKT6, RBM42, TSSK6, UBE2M, ERF, ARL6IP4, NSMF, RAB1B, PWWP2B, PACSIN3, FZR1, MRPS34,
TAF6L, SLC25A39, PEX10, ZNF524, DDX54, CHMP1A, TBL3, SF3A2, RAB35, AP1S1, CORO1B, KLF16, ZNF598, ZBTB45, ARHGDIA, ATXN7L3, U2AF2, GFER, FBXW5, AAMP, TMEM129, PTPA, TMEM250, TMEM259, ZMYND19,
UBALD1, ADRM1, CENPB, ADAT3, USF2, SDHAF1, REXO1, SLC33A2, DDRGK1, CDC37, ISOC2, B4GALT2, RAB5C, GTF2H4, MRPL12, ZNF837, ATG4D, RELL2, BAX, MBD3, SLC52A2, SCRIB, CHTF8, UBE2J2, WDR18,
PES1, CDK16, KLC2, PPDPF, TSR3, FBXL19, SCAF1, CCDC61, BAG6, CLPTM1L, DUS3L, LEMD2, GSK3A, MZT2B, PSMD3, DCAF15, TSC22D4, HGS, ESRRA, AKT1, MTA2, SLC75A1, TSPAN17, TMEM102, CPTP,
CCDC124, GUK1, IRAK1, SHARPIN, AKT1S1, TLE5, RNF167, PRELID1, TSSC4, GNL1, PPP6R1, BTBD2, MRPL4, TELO2, SLX9, SBF1, SZRD1, THOP1, SLC2A4RG, FAAP100, MAZ, ZNF219, SCAND1, PPP1R16A, MGAT4B,
ARF5, RHOT2, EVI5L, PFKL, PFN1, RP11-80H5.5, SGSM3, POLDIP2, DAPK3, TP53I13, ZNF282, FPGS, ATP13A2, SART1, WASH7P, VARS1, UBTD1, ABHD8, MLF2, CCDC106, XAB2, TTLL12, USP5, GPS1, SCYL1,
PFDN6, PAQR4, NEURL4, CALM3, SLC66A2, TRIP6, GIT1, LRRC45, ELK1, TRMT61A, ABHD16B, PPP4C, CYC1, KATNB1, ZBTB22, EPN1, HDGF, TMEM198, MIB2, OGFR, RP11-343C2.11, EIF3G, TPRN, TRIR, CD2BP2,
FASTK, NDOR1, TNIP2, HIRA, RHOD, INTS5, NCLN, MID1IP1, RASSF7, EIF5A, RANGAP1, BSG, PPP5C, ARRDC1, TSEN34, IMPDH1, ZNHIT2, AXIN1, FBXL6, MAP7D1, WIZ, PHLDA3, SMG5, ZC3H3, CTDNEP1,
AGAP3, MOGS, UBXN6, SHKBP1, BORCS6, TPD52L2, SIRT6, ZNF865, PPP1R35, LRFN4, RPS2P5, LSM14B, HSPBP1, MED24, MRPL41, KIF1C, TUFM, RNF40, URM1, RNF187, MED25, MCAT, LONP1, RIC8A, PRKCSH,
DNAJC5, CTU2, SPATA2L, CIZ1, CHLSN, ZDHHC18, DAZAP1, SLC25A6, ANAPC2, PPAN, NADK, STX5, LSM4, PRR7, DUS1L, PRPF19, SNAPC2, PNPLA6, CEP131, ZFTRAF1, MADCAM1, NAPRT, KEAP1, MTA1, FAU,
LYPLA2, TAOK2, ECSIT, AP2A1, PIN1, VPS37C, BCL2L1, VPS4A, YDJC, TRMT1, BOP1, PRR22, MAPKAPK3, CAPN1, SLC38A5, CACTIN, PDAP1, EMD, ADAM15, ADISSP, TOMM40, ABHD12, PEX5, SIGMAR1, PPP2R5B
